# glycerol biosynthetic process

Organism: Arabidopsis thaliana
Source: Gene Ontology annotations
Aspect: biological process
Evidence codes: IBA biological aspect of ancestor; IEA electronic annotation; IMP mutant phenotype

The chemical reactions and pathways resulting in the formation of glycerol, 1,2,3-propanetriol, a sweet, hygroscopic, viscous liquid, widely distributed in nature as a constituent of many lipids.

Genes annotated directly (2):
- GPP1 (glycerol-3-phosphatase 1): involved in, IMP PMID:17136424; IBA; IEA
- GS1 (Haloacid dehalogenase-like hydrolase (HAD) superfamily protein): involved in, IMP PMID:17136424; IBA; IEA

Identifier: GO:0006114
Synonyms: glycerol anabolism; glycerol biosynthesis; glycerol formation; glycerol synthesis
Parent terms: is a glycerol metabolic process; is a alditol biosynthetic process
